microRNA set: F11R
Species: Homo sapiens
Database: miEAA, miRTarBase mature

microRNAs (27):
- hsa-miR-6512-5p
- hsa-miR-25-3p
- hsa-miR-342-3p
- hsa-miR-522-3p
- hsa-miR-363-3p
- hsa-miR-4432
- hsa-miR-455-3p
- hsa-miR-4696
- hsa-miR-92b-3p
- hsa-miR-124-3p
- hsa-miR-377-3p
- hsa-miR-92a-3p
- hsa-miR-335-5p
- hsa-miR-6516-5p
- hsa-miR-145-5p
- hsa-miR-4325
- hsa-miR-1-3p
- hsa-miR-6807-5p
- hsa-miR-451b
- hsa-miR-8485
- hsa-miR-3613-5p
- hsa-miR-224-3p
- hsa-miR-7703
- hsa-miR-4469
- hsa-miR-32-5p
- hsa-miR-367-3p
- hsa-miR-6499-3p
